# sarcoidosis

Organism: Homo sapiens
Source: Harmonizome dataset DISEASES Text-mining Gene-Disease Association Evidence Scores
Set type: disease
Association: gene-disease associations from automated text-mining of biomedical literature
Measurement: association by text-mining

A hypersensitivity reaction type IV disease characterized by the growth of collections of inflammatory cells (granulomas) in multiple organs. (Human Disease Ontology, DOID_11335)

Genes (272):
ACE, BTNL2, CD4, LYZ, SMUG1, TNF, IL2RA, TNFRSF1B, ANXA11, HLA-C, NOD2, IL2, PTH, CHIT1, CD79A, HLA-DPB1, HLA-DRB1, ALB, C10orf67, NELFCD, CD68, IL1B, IL18, RBM12B, NOD1,
BEND6, KIAA1586, ALPP, HLA-DQB3, ALPG, ALPL, CCL16, CXCL10, GNG8, SCGB1A1, TNFRSF21, HLA-DRB4, CXCR3, ICAM1, OAT, MUC1, CCL3, FN1, IFNA1, HLA-A, DCXR, CCR5, CYP27B1, ADA, B2M,
MRAP, HLA-DQB1, TGFB1, OTUD1, CXCL9, ITGAM, BTNL8, BTNL3, CRP, MIF, CCL13, CCDC88B, POMC, CSF2, B3GAT1, CCL2, IL6, ACP3, CCL18, IL1A, HLA-DRB5, ITGAE, SST, CD69, CD80,
ORM1, CD276, PTPN23, IL12RB2, IFNGR2, ITGAL, LTA, IFNA10, PCDHGC3, CXCL8, BBS2, IL10, ZNF451, SFTPD, CCR2, TLR2, HLA-DQA1, CXCL11, IL1RN, S100A9, AVP, CCL17, PLA2R1, VDR, PTHLH,
RIPK2, FOXP3, TNFRSF1A, TLR4, SPP1, BTNL9, SELL, STAB1, CD86, PSMB2, HP, HPR, TFRC, IFNG, SEMA4A, HLA-DMA, KNG1, ANKRD42, MCEE, SERPINA1, IFNA2, CCL4, FKBP1C, PPP1R15B, PRTN3,
PSMD2, CD27, IL12RB1, ADAMDEC1, DPM2, CTSK, CD163, SAA2, CR1, YIPF4, MRC1, CXCR6, ACTB, CEND1, HSPA1L, FUT9, HLA-B, MMP7, CXCL5, NCAM1, ACTG1, DHODH, HSPD1, HDAC11, CD19,
TLR9, TMSB15A, MKI67, IL7R, NFATC2, NCF4, MST1, MMP1, VTCN1, TNC, ITGA4, TF, SLC35B4, IL15, IGF1, LRBA, SAG, STAT1, RPL32, MPO, CD83, CCL15, CTLA4, CXCL16, PRDX1,
LCK, IL1R1, TCHH, IL22RA2, GRP, FSCN3, UACA, CCL19, PDGFB, LCP1, CP, CCL20, NDUFB9, FSCN2, PPT1, CCL5, FABP4, CD22, LEFTY1, CALCA, TNFSF8, C9, BAG2, LRRC32, CDSN,
NDUFA5, ORM2, P2RX7, LPP, CCR8, HYLS1, ATN1, PRDX5, GPS1, IL4, HSPA4, CASR, SHOX2, CD1C, SLC11A1, ANPEP, IL12B, SEMA7A, AURKC, FEV, LAMP3, CMA1, DCD, SERPINA2, GYPA,
CA5B, ADK, AQP5, AGL, JUP, TLR8, EFS, TNNT2, TREM1, SLAMF6, ADIPOR2, KLF10, XCL1, FSCN1, MECOM, GLS, OPTN, OLFM4, CCR6, C3, CD1A, CD28, ITGA5, CD14, ALYREF,
FASLG, SLAMF1, GLI1, HECA, GREM1, CCL25, GLS2, MS4A2, DDR1, CABIN1, RORC, LGALS3, CCL4L2, ADAM9, CCL4L1, CCL24, CCR3, ELANE, DEFB1, CD48, RGMA, IL16
